microRNA: mmu-miR-6967-3p
Species: Mus musculus
Database: DIANA-TarBase v9

Targets supported by HITS-CLIP (7):
Dis3l Ggnbp2 Ccm2 Ccdc6 Pfn1 Stat1 Sem1
